Organism: Sus scrofa
Source: Gene Ontology annotations
Aspect: biological process
Evidence codes: IEA electronic annotation

Genes annotated directly (3):
- STOM (stomatin): involved in, IEA
- TMEM250 (transmembrane protein 250): involved in, IEA
- TRIM38 (tripartite motif containing 38): involved in, IEA

Further genes annotated to more specific terms (37):
- ADAR (adenosine deaminase RNA specific)
- ADARB1 (adenosine deaminase RNA specific B1)
- ANXA2 (annexin A2)
- ATG5 (autophagy related 5)
- AXL (AXL receptor tyrosine kinase)
- DDX3X (DEAD-box helicase 3 X-linked)
- DHX9 (DExH-box helicase 9)
- FKBP6 (FKBP prolyl isomerase family member 6 (inactive))
- FMR1 (Fragile X messenger ribonucleoprotein 1)
- FURIN (furin, paired basic amino acid cleaving enzyme)
- HACD3 (3-hydroxyacyl-CoA dehydratase 3)
- KPNA2 (karyopherin subunit alpha 2)
- MDFIC (MyoD family inhibitor domain containing)
- NOTCH1 (notch receptor 1)
- NR5A2 (nuclear receptor subfamily 5 group A member 2)
- P4HB (prolyl 4-hydroxylase subunit beta)
- PABPC1 (poly(A) binding protein cytoplasmic 1)
- PDE12 (phosphodiesterase 12)
- PKN2 (protein kinase N2)
- PPIA (peptidylprolyl isomerase A)
- PPID (peptidylprolyl isomerase D)
- RAD23A (RAD23 homolog A, nucleotide excision repair protein)
- RSF1 (remodeling and spacing factor 1)
- SMPD1 (sphingomyelin phosphodiesterase 1)
- SRPK1 (SRSF protein kinase 1)
- TARBP2 (TARBP2 subunit of RISC loading complex)
- TBC1D20 (TBC1 domain family member 20)
- TMEM39A (transmembrane protein 39A)
- TMPRSS2 (transmembrane serine protease 2)
- TMPRSS4 (transmembrane serine protease 4)
- TOP2A (DNA topoisomerase II alpha)
- TRIM11 (tripartite motif containing 11)
- TRIM17 (tripartite motif containing 17)
- TYRO3 (TYRO3 protein tyrosine kinase)
- VAPB (VAMP associated protein B and C)
- VPS37B (VPS37B subunit of ESCRT-I)
- VPS4A (vacuolar protein sorting 4 homolog A)

GO term: positive regulation of viral process
Any process that activates or increases the frequency, rate or extent of a multi-organism process in which a virus is a participant.
Identifier: GO:0048524
Parent terms: is a positive regulation of biological process; is a regulation of viral process
Regulates: positively regulates viral process
Child terms with annotated genes: positive regulation of viral genome replication (18); positive regulation by virus of viral protein levels in host cell (2); positive regulation of viral transcription (3); positive regulation of viral life cycle (14); positive regulation of viral translation (1)
